# inositol-1,3,4-trisphosphate 6-kinase activity

Organism: Xenopus tropicalis
Source: Gene Ontology annotations
Aspect: molecular function
Evidence codes: IBA biological aspect of ancestor; IEA electronic annotation

Catalysis of the reaction: 1D-myo-inositol 1,3,4-trisphosphate + ATP = 1D-myo-inositol 1,3,4,6-tetrakisphosphate + ADP + H+.

Genes annotated directly (2):
- itpk1 (inositol-tetrakisphosphate 1-kinase): enables, IEA; IBA
- XB5961849 (provisional ortholog of inositol-tetrakisphosphate 1-kinase): enables, IEA; IBA

Identifier: GO:0052725
Synonyms: inositol 1,3,4-trisphosphate 6-kinase activity
Parent terms: is a inositol trisphosphate kinase activity
